Bovine coronavirus strain F15: curated Gene Ontology annotations
Source: UniProt-GOA
Evidence codes: ISS sequence or structural similarity

sialate O-acetylesterase activity (molecular function, GO:0001681)
- HE (Hemagglutinin-esterase): enables, ISS
